# IFNA14

Organism: Homo sapiens
Source: Harmonizome dataset Pathway Commons Protein-Protein Interactions
Set type: interacting protein
Association: protein-protein associations from low-throughput or high-throughput protein-protein interaction data
Measurement: association by data aggregation

interferon, alpha 14.  (NCBI Entrez Gene Database, 3448)

Genes (9):
PTPN11, SOCS3, IFNAR1, PTPN1, PTPN6, SOCS1, TYK2, STAT1, JAK1

Link: http://www.ncbi.nlm.nih.gov/gene/3448
